GO term: Hrd1p ubiquitin ligase complex
Species: Macaca mulatta
Database: Gene Ontology annotations
Description: A multiprotein complex that recognizes and ubiquitinates proteins with misfolded luminal and membrane domains during ER-associated protein degradation (ERAD). In S. cerevisiae, this complex contains the ubiquitin ligase Hrd1p. In mammals, this complex contains the ubiquitin ligase HRD1 (Synoviolin) or AMFR (gp78).
Identifier: GO:0000836
Parent terms: is a ER ubiquitin ligase complex
Child terms with annotated genes: Hrd1p ubiquitin ligase ERAD-L complex (2)
Aspect: cellular component
Evidence codes: IBA biological aspect of ancestor; IEA electronic annotation

Genes annotated directly (1):
- UBE2J1 (ubiquitin conjugating enzyme E2 J1): part of, IBA; IEA

Genes annotated directly: part of, IEA (6):
ERLEC1, FAM8A1, HERPUD1, OS9, SEL1L, SYVN1
